Organism: Drosophila melanogaster
Source: Gene Ontology annotations
Aspect: molecular function
Evidence codes: IBA biological aspect of ancestor; IEA electronic annotation; ISS sequence or structural similarity

Genes annotated directly (1):
- CG11089 (uncharacterized protein): enables, IEA; ISS; IBA

GO term: IMP cyclohydrolase activity
Catalysis of the reaction: IMP + H2O = 5-formamido-1-(5-phosphoribosyl)imidazole-4-carboxamide.
Identifier: GO:0003937
Parent terms: is a cyclohydrolase activity
